Gene set: 19924232-TableS2
Species: Homo sapiens
Database: Harmonizome dataset GeneSigDB Published Gene Signatures
Study: PMID:19924232
Link: http://genesigdb.org/genesigdb/signaturedetail.jsp?signatureId=19924232-TableS2
Set type: PubMedID
Association: gene-PubMedID associations by PubMedID of publication reporting gene signature
Measurement: association by data aggregation

Genes (25):
- MIR500A (microRNA 500a)
- MIR28 (microRNA 28)
- MIR98 (microRNA 98)
- MIR143 (microRNA 143)
- MIR615 (microRNA 615)
- MIR99B (microRNA 99b)
- MIR107 (microRNA 107)
- MIR93 (microRNA 93)
- MIR19A (microRNA 19a)
- MIR140 (microRNA 140)
- MIR335 (microRNA 335)
- MIR342 (microRNA 342)
- MIR660 (microRNA 660)
- MIR378A (microRNA 378a)
- MIR22 (microRNA 22)
- MIR17 (microRNA 17)
- MIR23B (microRNA 23b)
- MIR18A (microRNA 18a)
- MIR576 (microRNA 576)
- MIR135B (microRNA 135b)
- MIR501 (microRNA 501)
- MIR20A (microRNA 20a)
- MIR142 (microRNA 142)
- MIR25 (microRNA 25)
- MIRLET7D (microRNA let-7d)
